GO term: interleukin-33 receptor activity
Species: Rattus norvegicus
Database: Gene Ontology annotations
Description: Combining with interleukin-33 and transmitting the signal from one side of the membrane to the other to initiate a change in cell activity.
Identifier: GO:0002114
Synonyms: IL-33 receptor activity; IL-33R
Parent terms: is a cytokine receptor activity
Aspect: molecular function
Evidence codes: ISO sequence orthology

Genes annotated directly (2):
- Il1rap (interleukin 1 receptor accessory protein): enables, ISO
- Il1rl1 (interleukin 1 receptor-like 1): enables, ISO
